Disease: Burkitt lymphoma
Species: Xenopus laevis
Database: Alliance of Genome Resources disease annotations
Description: A mature B-cell neoplasm of B-cells found in the germinal center.
Identifier: DOID:8584
Synonyms: African lymphoma; BL; Burkitt's Leukemia; Burkitt's Lymphoma; Burkitt's Tumor; Burkitt's tumor or lymphoma
Parent terms: is a Epstein-Barr virus infectious disease; is a mature B-cell neoplasm
Evidence codes: IEA electronic annotation

Associated genes (10):
- bcl2l2.L (BCL2-like 2 L homeolog): marker via orthology, IEA based on BCL2L2 (Hsa)
- bcl2l2.S (BCL2-like 2 S homeolog): marker via orthology, IEA based on BCL2L2 (Hsa)
- btk.L (Bruton tyrosine kinase L homeolog): implicated via orthology, IEA based on BTK (Hsa)
- calr.L (calreticulin homeolog L): implicated via orthology, IEA based on CALR (Hsa)
- calr.S (calreticulin homeolog S): implicated via orthology, IEA based on CALR (Hsa)
- cd40.L (CD40 molecule, TNF receptor superfamily member 5 L homeolog): implicated via orthology, IEA based on CD40 (Hsa)
- cd40.S (CD40 molecule, TNF receptor superfamily member 5 S homeolog): implicated via orthology, IEA based on CD40 (Hsa)
- cd79b.L (CD79b molecule L homeolog): implicated via orthology, IEA based on CD79B (Hsa)
- myc.L (MYC proto-oncogene, bHLH transcription factor L homeolog): implicated via orthology, IEA based on MYC (Hsa)
- myc.S (MYC proto-oncogene, bHLH transcription factor S homeolog): implicated via orthology, IEA based on MYC (Hsa)
